# ganglioside catabolic process

Organism: Bos taurus
Source: Gene Ontology annotations
Aspect: biological process
Evidence codes: IBA biological aspect of ancestor; IDA direct assay; IEA electronic annotation; ISS sequence or structural similarity

The chemical reactions and pathways resulting in the breakdown of ganglioside, a ceramide oligosaccharide carrying, in addition to other sugar residues, one or more sialic residues.

Genes annotated directly (8):
- HEXB (hexosaminidase subunit beta): involved in, IBA
- NEU2 (neuraminidase 2): involved in, IBA; IEA
- NEU3 (neuraminidase 3): involved in, IDA PMID:9988745; IBA
- NEU4 (neuraminidase 4): involved in, IBA; IEA
- GLB1 (galactosidase beta 1): involved in, IEA
- GM2A (ganglioside GM2 activator): involved in, IEA; IBA
- NEU1 (neuraminidase 1): involved in, IBA
- HEXA (hexosaminidase subunit alpha): involved in, ISS; IBA; IEA

Identifier: GO:0006689
Synonyms: ganglioside breakdown; ganglioside catabolism; ganglioside degradation
Parent terms: is a ganglioside metabolic process; is a glycosphingolipid catabolic process; is a ceramide catabolic process
